Organism: Xenopus laevis
Source: Alliance of Genome Resources disease annotations
Evidence codes: IEA electronic annotation

Associated genes (4):
- smad6.S (SMAD family member 6 S homeolog): implicated via orthology, IEA based on SMAD6 (Hsa)
- smad6.L (SMAD family member 6 L homeolog): implicated via orthology, IEA based on SMAD6 (Hsa)
- hoxa11.S (homeobox A11 S homeolog): implicated via orthology, IEA based on HOXA11 (Hsa)
- smad6.2.L (SMAD family member 6, gene 2 L homeolog): implicated via orthology, IEA based on SMAD6 (Hsa)

Disease: radioulnar synostosis
Identifier: DOID:9827
Parent terms: is a physical disorder; is a synostosis
